Organism: Caenorhabditis elegans
Source: WormEnrichr library GO Molecular Function AutoRIF
Set type: genes linked to the term through PubMed papers that mention both

Genes (19):
- aspm-1 (Calponin-homology (CH) domain-containing protein)
- cdk-11.1 (Cyclin-dependent kinase 11.1)
- cul-2 (Cullin-2)
- cul-3 (Cullin family profile domain-containing protein;Cullin neddylation domain-containing protein;Cullin-3)
- let-502 (Rho-associated protein kinase let-502)
- lig-4 (DNA ligase IV)
- mbk-2 (Dual specificity tyrosine-phosphorylation-regulated kinase mbk-2)
- mei-1 (Meiotic spindle formation protein mei-1)
- mei-2 (Meiotic spindle formation protein 2)
- mel-26 (Protein maternal effect lethal 26;Protein roadkill)
- noca-1 (Non-centrosomal microtubule array protein 1)
- ppfr-1 (Serine/threonine-protein phosphatase 4 regulatory subunit 1)
- ppfr-4 (Serine/threonine-protein phosphatase 4 regulatory subunit ppfr-4)
- pph-4.1 (Serine/threonine-protein phosphatase 4 catalytic subunit 1)
- rfl-1 (NEDD8-activating enzyme E1 catalytic subunit)
- tba-1 (Tubulin alpha chain)
- tba-2 (Tubulin alpha-2 chain)
- tbb-1 (Tubulin beta chain)
- tbb-2 (Tubulin beta-2 chain)

Gene set: microtubule-severing ATPase activity (GO:0008568)
